Organism: Macaca mulatta
Source: Gene Ontology annotations
Aspect: molecular function
Evidence codes: IBA biological aspect of ancestor; IEA electronic annotation

Genes annotated directly: enables, IBA; IEA (4):
A0A1I7Q488 MC3R MC4R MC1R

GO term: melanocyte-stimulating hormone receptor activity
Combining with melanocyte-stimulating hormone to initiate a change in cell activity.
Identifier: GO:0004980
Synonyms: melanocyte stimulating hormone receptor activity; melanophore-stimulating hormone receptor activity
Parent terms: is a melanocortin receptor activity
